Dendritic cell, Peyer patch
Mus musculus, CellMarker 2.0

Cell Ontology: CL:0000451
Papers: Three-dimensional reconstruction of murine Peyer's patches from immunostained cryosections. Microscopy and microanalysis : the official journal of Microscopy Society of 2013 (PMID 24182520)
Tissue: Peyer patch
Condition: normal

Marker genes (1):
- Itgax (integrin alpha X): experiment (PMID 24182520)
